Organism: Macaca mulatta
Source: Gene Ontology annotations
Aspect: cellular component
Evidence codes: IEA electronic annotation

Genes annotated directly (3):
- APAF1 (apoptotic peptidase activating factor 1): part of, IEA
- CASP9 (caspase 9): part of, IEA
- CYCS (cytochrome c, somatic): part of, IEA

GO term: apoptosome
A multisubunit protein complex involved in the signaling phase of the apoptotic process. In mammals it is typically composed of seven Apaf-1 subunits bound to cytochrome c and caspase-9. A similar complex to promote apoptosis is formed from homologous gene products in other eukaryotic organisms.
Identifier: GO:0043293
Parent terms: is a protein-containing complex; part of cytosol
